# negative regulation of chemokine production

Organism: Mus musculus
Source: Gene Ontology annotations
Aspect: biological process
Evidence codes: IDA direct assay; IEA electronic annotation; IMP mutant phenotype; ISO sequence orthology

Any process that stops, prevents, or reduces the frequency, rate, or extent of chemokine production.

Genes annotated directly (7):
- Elane (elastase, neutrophil expressed): involved in, IEA; ISO
- Epha2 (Eph receptor A2): acts upstream of or within, IMP PMID:19443703
- F2rl1 (F2R like trypsin receptor 1): involved in, IEA; ISO
- Il6 (interleukin 6): acts upstream of or within, IDA PMID:12925700; IMP PMID:12925700
- Sigirr (single immunoglobulin and toll-interleukin 1 receptor (TIR) domain): involved in, IMP PMID:12925853
- Slc37a4 (solute carrier family 37 (glucose-6-phosphate transporter), member 4): acts upstream of or within, IMP (negatively regulates chemokine production) PMID:16891306
- Suz12 (SUZ12 polycomb repressive complex 2 subunit): involved in, ISO; IEA

Further genes annotated to more specific terms (23):
- Apod (apolipoprotein D)
- Arg2 (arginase type II)
- C1qtnf3 (C1q and tumor necrosis factor related protein 3)
- Cd24a (CD24a antigen)
- Erbin (Erbb2 interacting protein)
- Gstp1 (glutathione S-transferase, pi 1)
- Gstp2 (glutathione S-transferase, pi 2)
- Gstp3 (glutathione S-transferase pi 3)
- Klf4 (Kruppel-like transcription factor 4 (gut))
- Map2k5 (mitogen-activated protein kinase kinase 5)
- Mefv (Mediterranean fever)
- Mul1 (mitochondrial ubiquitin ligase activator of NFKB 1)
- Nr1h4 (nuclear receptor subfamily 1, group H, member 4)
- Oas1a (2'-5' oligoadenylate synthetase 1A)
- Oas1c (2'-5' oligoadenylate synthetase 1C)
- Oas1d (2'-5' oligoadenylate synthetase 1D)
- Oas1e (2'-5' oligoadenylate synthetase 1E)
- Oas1f (2'-5' oligoadenylate synthetase 1F)
- Oas1h (2'-5' oligoadenylate synthetase 1H)
- Oas3 (2'-5' oligoadenylate synthetase 3)
- Sirpa (signal-regulatory protein alpha)
- Socs5 (suppressor of cytokine signaling 5)
- Ticam2 (TIR domain containing adaptor molecule 2)

Identifier: GO:0032682
Synonyms: down regulation of chemokine production; down-regulation of chemokine production; downregulation of chemokine production
Parent terms: is a negative regulation of cytokine production; is a regulation of chemokine production
Regulates: negatively regulates chemokine production
Child terms with annotated genes: negative regulation of chemokine (C-X-C motif) ligand 9 production (1); negative regulation of monocyte chemotactic protein-1 production (9); negative regulation of macrophage inflammatory protein 1 alpha production (3); negative regulation of chemokine (C-C motif) ligand 4 production (1); negative regulation of chemokine (C-C motif) ligand 5 production (5); negative regulation of IP-10 production (7); negative regulation of chemokine (C-X-C motif) ligand 2 production (9)
